Relations of Homo sapiens VASN in curated interaction databases, through Pathway Commons

VASN interacts with ABCD1 (IntAct/BioGRID) [PMID 28514442, 33961781]; ADAMTSL4 (IntAct/BioGRID) [PMID 32296183]; AP3B1 (IntAct/BioGRID) [PMID 28514442, 33961781]; AP3M1 (IntAct/BioGRID) [PMID 28514442, 33961781]; AQP3 (IntAct/BioGRID) [PMID 32296183]; ARFGEF2 (IntAct/BioGRID) [PMID 28514442]; ATR (IntAct/BioGRID) [PMID 28514442, 33961781]; BCAS2 (BioGRID) [PMID 22939629]; CARM1 (IntAct/BioGRID) [PMID 28514442]; CD81 (IntAct) [PMID 32900848]; CDC42 (BioGRID) [PMID 31871319]; CDH1 (BioGRID) [PMID 25468996]; CELF5 (IntAct) [PMID 32296183]; CFTR (IntAct) [PMID 35156780]; CHPT1 (IntAct/BioGRID) [PMID 28514442]; CIB4 (IntAct/BioGRID) [PMID 32296183]; CIP2A (IntAct/BioGRID) [PMID 28514442, 33961781]; CLEC4A (BioGRID) [PMID 33961781]; CNOT6L (IntAct/BioGRID) [PMID 28514442]; CNOT9 (IntAct/BioGRID) [PMID 28514442]; CNPY3 (IntAct/BioGRID) [PMID 28514442, 33961781]; CSDE1 (BioGRID) [PMID 22863883]; CYSRT1 (IntAct/BioGRID) [PMID 32296183]; DIAPH3 (IntAct/BioGRID) [PMID 28514442, 33961781]; FBXO2 (IntAct/BioGRID) [PMID 28514442, 33961781].
VASN interacts with FLRT1 (BioGRID) [PMID 33961781]; GLMN (IntAct/BioGRID) [PMID 28514442]; GRN (IntAct/BioGRID) [PMID 32296183]; GUCD1 (IntAct/BioGRID) [PMID 32296183]; HOXA1 (IntAct/BioGRID) [PMID 32296183]; INSRR (BioGRID) [PMID 33961781]; JAG2 (IntAct/BioGRID) [PMID 28514442, 33961781]; KRT31 (IntAct/BioGRID) [PMID 32296183]; KRTAP1-1 (IntAct/BioGRID) [PMID 32296183]; KRTAP1-3 (IntAct/BioGRID) [PMID 32296183]; KRTAP10-6 (IntAct/BioGRID) [PMID 32296183]; KRTAP10-7 (IntAct/BioGRID) [PMID 32296183]; KRTAP10-8 (IntAct/BioGRID) [PMID 32296183]; KRTAP11-1 (IntAct/BioGRID) [PMID 32296183]; KRTAP12-2 (IntAct/BioGRID) [PMID 32296183]; KRTAP12-3 (IntAct/BioGRID) [PMID 32296183]; KRTAP17-1 (IntAct/BioGRID) [PMID 32296183]; KRTAP2-3 (BioGRID) [PMID 32296183]; KRTAP2-4 (IntAct/BioGRID) [PMID 32296183]; KRTAP26-1 (IntAct/BioGRID) [PMID 32296183]; KRTAP3-1 (IntAct/BioGRID) [PMID 32296183]; KRTAP3-2 (IntAct/BioGRID) [PMID 32296183]; KRTAP4-1 (IntAct/BioGRID) [PMID 32296183]; KRTAP4-11 (IntAct/BioGRID) [PMID 32296183]; KRTAP4-2 (IntAct/BioGRID) [PMID 32296183].
VASN interacts with KRTAP5-11 (IntAct/BioGRID) [PMID 32296183]; KRTAP6-3 (BioGRID) [PMID 32296183]; KRTAP9-3 (IntAct/BioGRID) [PMID 32296183]; KRTAP9-8 (IntAct/BioGRID) [PMID 32296183]; LCE1C (IntAct/BioGRID) [PMID 32296183]; LCE2A (IntAct/BioGRID) [PMID 32296183]; LCE2C (IntAct/BioGRID) [PMID 32296183]; LCE2D (IntAct/BioGRID) [PMID 32296183]; LCE4A (IntAct/BioGRID) [PMID 32296183]; LGALS1 (IntAct/BioGRID) [PMID 28514442, 33961781]; LNX1 (IntAct/BioGRID) [PMID 32296183]; LRRC40 (IntAct/BioGRID) [PMID 28514442, 33961781]; LTN1 (IntAct/BioGRID) [PMID 28514442, 33961781]; MDFI (IntAct/BioGRID) [PMID 32296183]; MEOX2 (BioGRID) [PMID 32296183]; MON2 (IntAct/BioGRID) [PMID 28514442, 33961781]; MTUS2 (IntAct/BioGRID) [PMID 32296183]; NBPF19 (BioGRID) [PMID 32296183]; NCSTN (IntAct/DIP/BioGRID) [PMID 18942891, 28514442, 33961781]; NOTCH2 (IntAct/BioGRID) [PMID 28514442, 33961781]; NOTCH2NLA (BioGRID) [PMID 32296183]; NOTCH2NLC (IntAct) [PMID 32296183]; NR2F2 (BioGRID) [PMID 33961781]; NR4A3 (IntAct/BioGRID) [PMID 32296183]; NUP160 (IntAct/BioGRID) [PMID 28514442, 33961781].
VASN interacts with NUP85 (IntAct/BioGRID) [PMID 28514442, 33961781]; NUP98 (IntAct/BioGRID) [PMID 28514442]; PACSIN2 (BioGRID) [PMID 22863883]; PHGDH (BioGRID) [PMID 22939629]; PLOD2 (BioGRID) [PMID 22863883]; PRKDC (BioGRID) [PMID 33961781]; PSEN1 (IntAct/DIP) [PMID 18942891]; PSMD14 (BioGRID) [PMID 30745168]; PTPN12 (BioGRID) [PMID 22863883]; RAC1 (BioGRID) [PMID 31871319]; RAC2 (BioGRID) [PMID 31871319]; RAC3 (BioGRID) [PMID 31871319]; RGS17 (IntAct/BioGRID) [PMID 32296183]; RGS19 (IntAct/BioGRID) [PMID 32296183]; RGS20 (IntAct/BioGRID) [PMID 32296183]; RHOA (BioGRID) [PMID 31871319]; RHOB (BioGRID) [PMID 31871319]; RHOC (BioGRID) [PMID 31871319]; RHOD (BioGRID) [PMID 31871319]; RHOF (BioGRID) [PMID 31871319]; RHOG (BioGRID) [PMID 31871319]; RHOH (BioGRID) [PMID 31871319]; RHOJ (BioGRID) [PMID 31871319]; RHOQ (BioGRID) [PMID 31871319]; RHOU (BioGRID) [PMID 31871319].
VASN interacts with RND2 (BioGRID) [PMID 31871319]; RNF31 (IntAct/BioGRID) [PMID 25416956]; RNF6 (IntAct/BioGRID) [PMID 28514442, 33961781]; RPL15 (BioGRID) [PMID 22939629]; RPL23A (BioGRID) [PMID 22939629]; RPL5 (BioGRID) [PMID 22939629]; RPL9 (BioGRID) [PMID 22939629]; RPL9P7 (BioGRID) [PMID 22939629]; RPL9P8 (BioGRID) [PMID 22939629]; RPLP0 (BioGRID) [PMID 22939629]; RPS23 (BioGRID) [PMID 22939629]; RPS6 (BioGRID) [PMID 22939629]; SAAL1 (IntAct/BioGRID) [PMID 28514442, 33961781]; SAFB (BioGRID) [PMID 22939629]; SEPTIN2 (BioGRID) [PMID 22939629]; SEPTIN7 (BioGRID) [PMID 22939629]; SF3A1 (BioGRID) [PMID 22939629]; SLC39A11 (IntAct/BioGRID) [PMID 28514442]; SMCP (IntAct/BioGRID) [PMID 32296183]; SNRPA1 (BioGRID) [PMID 22939629]; SPAG9 (IntAct/BioGRID) [PMID 28514442]; SRSF1 (BioGRID) [PMID 22939629]; SRSF10 (BioGRID) [PMID 22939629]; SRSF11 (BioGRID) [PMID 22939629]; SRSF3 (BioGRID) [PMID 22939629].
VASN interacts with SRSF5 (BioGRID) [PMID 22939629]; SRSF7 (BioGRID) [PMID 22939629]; SSC4D (BioGRID) [PMID 32296183]; STAT3 (IntAct/BioGRID) [PMID 28514442]; STK11IP (IntAct/BioGRID) [PMID 28514442, 33961781]; TAF12 (IntAct/BioGRID) [PMID 28514442, 33961781]; TGFB1 (BioGRID) [PMID 15247411]; TGFB2 (BioGRID) [PMID 15247411]; TGFB3 (BioGRID) [PMID 15247411]; TGM1 (IntAct/BioGRID) [PMID 32296183]; TGOLN2 (BioGRID) [PMID 35696571]; THADA (IntAct/BioGRID) [PMID 28514442, 33961781]; TMX1 (BioGRID) [PMID 33961781]; TMX4 (IntAct/BioGRID) [PMID 28514442, 33961781]; TNPO2 (IntAct/BioGRID) [PMID 28514442, 33961781]; TNPO3 (IntAct/BioGRID) [PMID 28514442, 33961781]; TRIP6 (IntAct/BioGRID) [PMID 32296183]; TUBA4A (IntAct/BioGRID) [PMID 28514442, 33961781]; TUBB8 (IntAct/BioGRID) [PMID 28514442, 33961781]; UFSP2 (IntAct/BioGRID) [PMID 28514442, 33961781]; UGP2 (BioGRID) [PMID 22863883]; VIRMA (BioGRID) [PMID 29507755]; VWC2 (IntAct/BioGRID) [PMID 32296183]; XPO4 (IntAct/BioGRID) [PMID 28514442, 33961781]; XPO7 (IntAct/BioGRID) [PMID 28514442, 33961781].
VASN interacts with ZC3H18 (BioGRID) [PMID 22939629]; ZNF417 (IntAct) [PMID 32296183]; ZNF837 (IntAct) [PMID 32296183].